Organism: Canis lupus familiaris
Source: Gene Ontology annotations
Aspect: biological process
Evidence codes: IEA electronic annotation

Genes annotated directly (3):
- SLC18A1 (solute carrier family 18 member A1): involved in, IEA
- SLC18A2 (solute carrier family 18 member A2): involved in, IEA
- SLC22A3 (solute carrier family 22 member 3): involved in, IEA

Further genes annotated to more specific terms (108):
- A0A8I3PDV0
- ABCA1 (ATP binding cassette subfamily A member 1)
- ABCA5 (ATP binding cassette subfamily A member 5)
- ABCA7 (ATP binding cassette subfamily A member 7)
- ABCB11 (ATP binding cassette subfamily B member 11)
- ABCC11 (ATP binding cassette subfamily C member 11)
- ABCC2 (ATP binding cassette subfamily C member 2)
- ABCG1 (ATP binding cassette subfamily G member 1)
- ABCG4 (ATP binding cassette subfamily G member 4)
- ABCG5 (ATP binding cassette subfamily G member 5)
- ABCG8 (ATP binding cassette subfamily G member 8)
- APOA1 (apolipoprotein A1)
- APOA2 (apolipoprotein A2)
- APOA4 (apolipoprotein A4)
- APOA5 (apolipoprotein A5)
- APOB (apolipoprotein B)
- APOC2 (apolipoprotein C2)
- APOE (apolipoprotein E)
- APOM (apolipoprotein M)
- AQP1 (aquaporin 1)
- AQP10 (aquaporin 10)
- AQP11 (aquaporin 11)
- AQP2 (aquaporin 2)
- AQP3 (aquaporin 3)
- AQP7 (aquaporin 7)
- AQP9 (aquaporin 9)
- ARL8B (ADP ribosylation factor like GTPase 8B)
- ARV1 (ARV1 homolog, fatty acid homeostasis modulator)
- ATP8B1 (ATPase phospholipid transporting 8B1)
- CD36 (CD36 molecule)
- DCTN1 (dynactin subunit 1)
- FCER1G (Fc epsilon receptor Ig)
- FLVCR1 (FLVCR choline and heme transporter 1)
- FLVCR2 (FLVCR heme transporter 2)
- GRAMD1A (GRAM domain containing 1A)
- GRAMD1B (GRAM domain containing 1B)
- GRAMD1C (GRAM domain containing 1C)
- KCNQ1 (potassium voltage-gated channel subfamily Q member 1)
- LDLRAP1 (low density lipoprotein receptor adaptor protein 1)
- LIPG (lipase G, endothelial type)
- LOC100686848 (monocarboxylate transporter 1-like)
- LOC102151424
- LOC119866851 (monocarboxylate transporter 1-like)
- LOC119876012 (NPC intracellular cholesterol transporter 2)
- MAPK15 (mitogen-activated protein kinase 15)
- MSR1 (macrophage scavenger receptor 1)
- MTTP (microsomal triglyceride transfer protein)
- NPC1 (NPC intracellular cholesterol transporter 1)
- NPC1L1 (NPC1 like intracellular cholesterol transporter 1)
- NPC2 (NPC intracellular cholesterol transporter 2)
- OSBP (oxysterol binding protein)
- OSBPL1A (oxysterol binding protein like 1A)
- PIP4K2A (phosphatidylinositol-5-phosphate 4-kinase type 2 alpha)
- RALBP1 (ralA binding protein 1)
- RBP4 (retinol binding protein 4)
- RELCH (RAB11 binding and LisH domain, coiled-coil and HEAT repeat containing)
- RILP (Rab interacting lysosomal protein)
- SCARB1 (scavenger receptor class B member 1)
- SLC10A1 (solute carrier family 10 member 1)
- SLC10A2 (solute carrier family 10 member 2)
- SLC10A3 (solute carrier family 10 member 3)
- SLC10A4 (solute carrier family 10 member 4)
- SLC10A6 (solute carrier family 10 member 6)
- SLC16A3 (solute carrier family 16 member 3)
- SLC16A7 (solute carrier family 16 member 7)
- SLC18A3 (solute carrier family 18 member A3)
- SLC18B1 (solute carrier family 18 member B1)
- SLC19A2 (solute carrier family 19 member 2)
- SLC22A1 (solute carrier family 22 member 1)
- SLC22A2 (solute carrier family 22 member 2)
- SLC29A4 (solute carrier family 29 member 4)
- SLC2A13 (solute carrier family 2 member 13)
- SLC44A2 (solute carrier family 44 member 2)
- SLC49A4 (solute carrier family 49 member 4)
- SLC51A (solute carrier family 51 member A)
- SLC51B (SLC51 subunit beta)
- SLC5A11 (solute carrier family 5 member 11)
- SLC5A12 (solute carrier family 5 member 12)
- SLC5A3 (solute carrier family 5 member 3)
- SLC5A8 (solute carrier family 5 member 8)
- SLC6A2 (solute carrier family 6 member 2)
- SLC6A3 (solute carrier family 6 member 3)
- SLC6A4 (solute carrier family 6 member 4)
- SLCO1A2 (solute carrier organic anion transporter family member 1A2)
- SLCO1B2 (solute carrier organic anion transporter family member 1B2)
- SLCO1C1 (solute carrier organic anion transporter family member 1C1)
- SLCO2B1 (solute carrier organic anion transporter family member 2B1)
- SOAT1 (sterol O-acyltransferase 1)
- SOAT2 (sterol O-acyltransferase 2)
- STAR (steroidogenic acute regulatory protein)
- STARD3 (StAR related lipid transfer domain containing 3)
- STARD3NL (STARD3 N-terminal like)
- STARD4 (StAR related lipid transfer domain containing 4)
- STARD5 (StAR related lipid transfer domain containing 5)
- STRA6 (signaling receptor and transporter of retinol STRA6)
- STX12 (syntaxin 12)
- SYK (spleen associated tyrosine kinase)
- TMEM245 (transmembrane protein 245)
- TPCN2 (two pore segment channel 2)
- TSPO (translocator protein)
- TSPO2 (translocator protein 2)
- VAPB (VAMP associated protein B and C)
- VIP (vasoactive intestinal peptide)
- VPS4A (vacuolar protein sorting 4 homolog A)
- VPS51 (VPS51 subunit of GARP complex)
- VPS53 (VPS53 subunit of GARP complex)
- VPS54 (VPS54 subunit of GARP complex)
- WNK4 (WNK lysine deficient protein kinase 4)

GO term: organic hydroxy compound transport
The directed movement of an organic hydroxy compound (organic alcohol) into, out of or within a cell, or between cells, by means of some agent such as a transporter or pore. An organic hydroxy compound is an organic compound having at least one hydroxy group attached to a carbon atom.
Identifier: GO:0015850
Synonyms: organic alcohol transport
Parent terms: is a transport
Child terms with annotated genes: serotonin secretion (3); bile acid and bile salt transport (15); lactate transport (6); polyol transmembrane transport (9); myo-inositol transport (3); sterol transport (53); pyridoxine transport (2); ethanolamine transport (3); retinol transport (3); aldosterone secretion (1); corticosterone secretion (1); catecholamine secretion (1); serotonin uptake (9); catecholamine uptake (7); doxorubicin transport (1)
